Organism: Homo sapiens
Source: Harmonizome dataset CTD Gene-Chemical Interactions
Set type: chemical
Association: gene-chemical associations by manual literature curation
Measurement: association by literature curation

Genes (15):
AKR1A1 AKR1B10 AKR1C1 AKR1C2 AKR1C3 AKR7A2 CYP2S1 EGFR NQO1 PLCG1 POR STAT1 STAT3 STAT5A STAT5B

Gene list: benzo(a)pyrene-3,6-quinone
Link: http://ctdbase.org/detail.go?type=chem&acc=C018003
